Set: MP_ABSENT_GASTRIC_MILK_IN_NEONATES
Species: Mus musculus
Database: MSigDB 2026.2.Mm, Mammalian Phenotype Ontology
Description: failure of nursing offspring to ingest milk as indicated by stomach content
Exact source: MP:0009546

Members (101):
- St14 (suppression of tumorigenicity 14 (colon carcinoma))
- Klf7 (Kruppel-like transcription factor 7 (ubiquitous))
- Mmut (methylmalonyl-Coenzyme A mutase)
- Atg5 (autophagy related 5)
- Grin1 (glutamate receptor, ionotropic, NMDA1 (zeta 1))
- Slc27a4 (solute carrier family 27 (fatty acid transporter), member 4)
- Sepsecs (Sep (O-phosphoserine) tRNA:Sec (selenocysteine) tRNA synthase)
- Tcf7l2 (transcription factor 7 like 2, T cell specific, HMG box)
- Elp1 (elongator complex protein 1)
- Esrrg (estrogen-related receptor gamma)
- Atf5 (activating transcription factor 5)
- Gsx2 (GS homeobox 2)
- Unc79 (unc-79 homolog)
- Gne (glucosamine (UDP-N-acetyl)-2-epimerase/N-acetylmannosamine kinase)
- Eps15l1 (EGFR pathway substrate 15-like 1)
- Snrpn (small nuclear ribonucleoprotein N)
- Dpp9 (dipeptidylpeptidase 9)
- Mnt (max binding protein)
- Cdkn1c (cyclin dependent kinase inhibitor 1C)
- Dlx5 (distal-less homeobox 5)
- Dach1 (dachshund family transcription factor 1)
- Cers3 (ceramide synthase 3)
- Grid2 (glutamate receptor, ionotropic, delta 2)
- Srsf5 (serine and arginine-rich splicing factor 5)
- Trp63 (transformation related protein 63)
- Hyal2 (hyaluronoglucosaminidase 2)
- Dlg1 (discs large MAGUK scaffold protein 1)
- Pcca (propionyl-Coenzyme A carboxylase, alpha polypeptide)
- G0s2 (G0/G1 switch gene 2)
- Mymx (myomixer, myoblast fusion factor)
- Dmtf1 (cyclin D binding myb like transcription factor 1)
- Dhrs3 (dehydrogenase/reductase 3)
- Tlx3 (T cell leukemia, homeobox 3)
- Bclaf1 (BCL2-associated transcription factor 1)
- Tor1a (torsin family 1, member A (torsin A))
- Dmbx1 (diencephalon/mesencephalon homeobox 1)
- Pnpla1 (patatin-like phospholipase domain containing 1)
- Grin2b (glutamate receptor, ionotropic, NMDA2B (epsilon 2))
- Pou4f1 (POU domain, class 4, transcription factor 1)
- Sh2d3c (SH2 domain containing 3C)
- Krt5 (keratin 5)
- Afap1 (actin filament associated protein 1)
- Derl2 (Der1-like domain family, member 2)
- Slc18a2 (solute carrier family 18 (vesicular monoamine), member 2)
- Arfgef1 (ARF guanine nucleotide exchange factor 1)
- Spag17 (sperm associated antigen 17)
- Errfi1 (ERBB receptor feedback inhibitor 1)
- Magel2 (MAGE family member L2)
- Atp6v0a1 (ATPase, H+ transporting, lysosomal V0 subunit A1)
- Cep55 (centrosomal protein 55)
- Pgap1 (post-GPI attachment to proteins 1)
- Gsc (goosecoid homeobox)
- Neurl1a (neuralized E3 ubiquitin protein ligase 1A)
- Lgr5 (leucine rich repeat containing G protein coupled receptor 5)
- Hap1 (huntingtin-associated protein 1)
- Syne1 (spectrin repeat containing, nuclear envelope 1)
- Zfp750 (zinc finger protein 750)
- Irx1 (Iroquois homeobox 1)
- Ehmt1 (euchromatic histone methyltransferase 1)
- Ntn1 (netrin 1)
- Scn2a (sodium channel, voltage-gated, type II, alpha)
- Sh3pxd2a (SH3 and PX domains 2A)
- Rln1 (relaxin 1)
- Dhcr7 (7-dehydrocholesterol reductase)
- Grb2 (growth factor receptor bound protein 2)
- Tgfb3 (transforming growth factor, beta 3)
- Fscn1 (fascin actin-bundling protein 1)
- Pip5k1c (phosphatidylinositol-4-phosphate 5-kinase, type 1 gamma)
- Pkdcc (protein kinase domain containing, cytoplasmic)
- Jph1 (junctophilin 1)
- Brinp1 (bone morphogenic protein/retinoic acid inducible neural specific 1)
- Crlf1 (cytokine receptor-like factor 1)
- Mrap (melanocortin 2 receptor accessory protein)
- Gad1 (glutamate decarboxylase 1)
- Cyp1a2 (cytochrome P450, family 1, subfamily a, polypeptide 2)
- Usf2 (upstream transcription factor 2)
- Safb (scaffold attachment factor B)
- Scyl2 (SCY1-like 2 (S. cerevisiae))
- Dmrta2 (doublesex and mab-3 related transcription factor like family A2)
- Msx1 (msh homeobox 1)
- Psip1 (PC4 and SFRS1 interacting protein 1)
- Cpeb4 (cytoplasmic polyadenylation element binding protein 4)
- Unc13a (unc-13 homolog A)
- Bcl11b (B cell leukemia/lymphoma 11B)
- Memo1 (mediator of cell motility 1)
- Gba1 (glucosylceramidase beta 1)
- Cebpa (CCAAT/enhancer binding protein alpha)
- Peg3 (paternally expressed 3)
- Foxf2 (forkhead box F2)
- Runx1t1 (RUNX1 translocation partner 1)
- Fgfr3 (fibroblast growth factor receptor 3)
- Alx1 (ALX homeobox 1)
- Slc6a9 (solute carrier family 6 (neurotransmitter transporter, glycine), member 9)
- Gnas (GNAS complex locus)
- Prtg (protogenin)
- Ascl1 (achaete-scute family bHLH transcription factor 1)
- Fbxl12 (F-box and leucine-rich repeat protein 12)
- Hoxc4 (homeobox C4)
- Pck1 (phosphoenolpyruvate carboxykinase 1, cytosolic)
- Lrrc32 (leucine rich repeat containing 32)
- Slc23a1 (solute carrier family 23 (nucleobase transporters), member 1)
